Organism: Saccharomyces cerevisiae S288C
Source: Saccharomyces Genome Database phenotype annotations

Genes whose perturbation gives this phenotype (4):
- CIN5 (Cin5p): overexpression, systematic mutation set, abrogates toxicity PMID:27693355
- MNR2 (putative Mg(2+) transporter MNR2): overexpression, systematic mutation set, abrogates toxicity PMID:27693355
- PHO84 (phosphate transporter PHO84): null, classical genetics PMID:12923174
- TUL1 (ubiquitin-protein ligase TUL1): overexpression, systematic mutation set, abrogates toxicity PMID:27693355

Phenotype: metal resistance: increased (manganese(II) chloride)
Parent terms: is a metal resistance: increased
